Compound: T16A(inh)-C01
Species: Homo sapiens
Database: Probes & Drugs

Targets (6):
- HSD17B10 (hydroxysteroid 17-beta dehydrogenase 10): biochemical pActivity 5.3
- LEF: biochemical pActivity 4.9
- MAPK1 (mitogen-activated protein kinase 1): biochemical pActivity 4.4
- MAPT (microtubule associated protein tau): biochemical pActivity 4.7
- PIKFYVE (phosphoinositide kinase, FYVE-type zinc finger containing): biochemical pActivity 5.78
- TSHR (thyroid stimulating hormone receptor): biochemical pActivity 4.9
